Elevated expression in lymphoid tissue (tissue) (part 2 of 3)
Homo sapiens, Human Protein Atlas

Genes, continued:
- HLA-DOA: (tissue enhanced, 27.3 nTPM)
- HLA-DOB: (group enriched, 40.9 nTPM)
- HLA-DPA1 (major histocompatibility complex, class II, DP alpha 1): (tissue enhanced, 570.0 nTPM)
- HLA-DPB1: (tissue enhanced, 376.0 nTPM)
- HLA-DQA1: (tissue enhanced, 314.3 nTPM)
- HLA-DQA2: (tissue enhanced, 25.8 nTPM)
- HLA-DQB1: (tissue enhanced, 290.6 nTPM)
- HLA-DRA (major histocompatibility complex, class II, DR alpha): (tissue enhanced, 1196.6 nTPM)
- HLA-DRB1: (tissue enhanced, 574.2 nTPM)
- HLA-DRB5: (tissue enhanced, 396.9 nTPM)
- HLA-F: (tissue enhanced, 172.8 nTPM)
- HMGB2: (group enriched, 874.1 nTPM)
- HMHB1 (histocompatibility minor HB-1): (tissue enhanced, 2.2 nTPM)
- HMMR: (tissue enhanced, 25.4 nTPM)
- HMOX1: (tissue enriched, 740.2 nTPM)
- HRK: (group enriched, 3.2 nTPM)
- HSH2D: (tissue enhanced, 36.2 nTPM)
- HTR3A (5-hydroxytryptamine receptor 3A): (group enriched, 7.5 nTPM)
- HYAL1: (tissue enhanced, 93.2 nTPM)
- HYAL2: (tissue enhanced, 296.8 nTPM)
- ICAM2: (tissue enhanced, 156.5 nTPM)
- ICAM3: (tissue enhanced, 88.8 nTPM)
- ICOS: (group enriched, 18.8 nTPM)
- IDO1: (tissue enhanced, 55.0 nTPM)
- IFI30: (tissue enhanced, 668.3 nTPM)
- IFNG: (group enriched, 7.0 nTPM)
- IGF2BP3: (tissue enhanced, 6.9 nTPM)
- IGHA1: (group enriched, 5886.0 nTPM)
- IGHD: (tissue enhanced, 109.7 nTPM)
- IGHD2-2: (group enriched, 2.7 nTPM)
- IGHD2-8: (group enriched, 1.1 nTPM)
- IGHD3-10: (group enriched, 3.7 nTPM)
- IGHD3-16: (group enriched, 3.8 nTPM)
- IGHD3-22 (immunoglobulin heavy diversity 3-22): (tissue enhanced, 2.9 nTPM)
- IGHD3-3: (tissue enhanced, 2.7 nTPM)
- IGHD3-9: (tissue enhanced, 11.2 nTPM)
- IGHE: (tissue enhanced, 4.4 nTPM)
- IGHG1: (group enriched, 10950.9 nTPM)
- IGHG2: (tissue enriched, 4045.9 nTPM)
- IGHG3: (tissue enriched, 1227.4 nTPM)
- IGHG4: (tissue enriched, 2337.9 nTPM)
- IGHJ1: (group enriched, 393.3 nTPM)
- IGHJ2: (tissue enhanced, 152.5 nTPM)
- IGHJ6 (immunoglobulin heavy joining 6): (group enriched, 59.3 nTPM)
- IGHM: (group enriched, 3964.5 nTPM)
- IGHV1-18: (tissue enhanced, 455.7 nTPM)
- IGHV1-2: (tissue enhanced, 1081.5 nTPM)
- IGHV1-24: (tissue enhanced, 180.1 nTPM)
- IGHV1-3: (tissue enhanced, 585.6 nTPM)
- IGHV1-45: (tissue enhanced, 28.2 nTPM)
- IGHV1-46: (tissue enhanced, 117.9 nTPM)
- IGHV1-69: (tissue enhanced, 158.0 nTPM)
- IGHV1-69-2: (tissue enhanced, 44.6 nTPM)
- IGHV1-69D: (tissue enhanced, 2700.4 nTPM)
- IGHV1OR15-1: (tissue enriched, 73.5 nTPM)
- IGHV1OR15-9: (group enriched, 8.1 nTPM)
- IGHV1OR21-1: (tissue enhanced, 5.9 nTPM)
- IGHV2-26: (tissue enhanced, 91.9 nTPM)
- IGHV2-5: (tissue enhanced, 1331.1 nTPM)
- IGHV2-70: (group enriched, 678.8 nTPM)
- IGHV2-70D: (tissue enhanced, 85.3 nTPM)
- IGHV2OR16-5: (group enriched, 3.0 nTPM)
- IGHV3-11: (tissue enhanced, 572.8 nTPM)
- IGHV3-13: (tissue enhanced, 128.3 nTPM)
- IGHV3-15: (group enriched, 357.6 nTPM)
- IGHV3-20: (tissue enhanced, 202.4 nTPM)
- IGHV3-21: (tissue enhanced, 372.5 nTPM)
- IGHV3-23: (tissue enhanced, 2792.2 nTPM)
- IGHV3-30: (group enriched, 1208.7 nTPM)
- IGHV3-33 (immunoglobulin heavy variable 3-33): (tissue enhanced, 2217.4 nTPM)
- IGHV3-35: (group enriched, 12.1 nTPM)
- IGHV3-38: (tissue enhanced, 9.7 nTPM)
- IGHV3-43: (tissue enhanced, 198.3 nTPM)
- IGHV3-48: (tissue enhanced, 801.3 nTPM)
- IGHV3-49: (tissue enhanced, 348.9 nTPM)
- IGHV3-53: (group enriched, 121.2 nTPM)
- IGHV3-64 (immunoglobulin heavy variable 3-64): (tissue enhanced, 30.3 nTPM)
- IGHV3-64D: (tissue enhanced, 253.1 nTPM)
- IGHV3-7: (tissue enhanced, 899.2 nTPM)
- IGHV3-72: (tissue enhanced, 114.1 nTPM)
- IGHV3-73: (tissue enhanced, 76.8 nTPM)
- IGHV3-74: (tissue enhanced, 291.0 nTPM)
- IGHV3OR16-10: (tissue enhanced, 9.6 nTPM)
- IGHV3OR16-12: (group enriched, 18.9 nTPM)
- IGHV3OR16-13: (tissue enhanced, 27.8 nTPM)
- IGHV3OR16-17: (tissue enhanced, 22.7 nTPM)
- IGHV3OR16-8 (immunoglobulin heavy variable 3/OR16-8 (non-functional)): (tissue enhanced, 46.5 nTPM)
- IGHV3OR16-9: (tissue enhanced, 81.5 nTPM)
- IGHV4-28: (group enriched, 81.7 nTPM)
- IGHV4-30-2: (tissue enhanced, 436.1 nTPM)
- IGHV4-34: (tissue enhanced, 264.8 nTPM)
- IGHV4-39 (immunoglobulin heavy variable 4-39): (tissue enhanced, 453.6 nTPM)
- IGHV4-4: (tissue enhanced, 529.6 nTPM)
- IGHV4-59: (tissue enhanced, 851.1 nTPM)
- IGHV4-61: (tissue enhanced, 360.0 nTPM)
- IGHV4OR15-8: (tissue enhanced, 1.3 nTPM)
- IGHV5-10-1: (tissue enhanced, 528.5 nTPM)
- IGHV5-51: (tissue enhanced, 511.7 nTPM)
- IGHV6-1: (group enriched, 146.9 nTPM)
- IGHV7-4-1: (tissue enhanced, 124.4 nTPM)
- IGHV7-81: (tissue enhanced, 17.1 nTPM)
- IGHV8-51-1: (tissue enriched, 1.4 nTPM)
- IGKC: (tissue enhanced, 58910.1 nTPM)
- IGKJ1: (group enriched, 3132.4 nTPM)
- IGKJ2: (tissue enhanced, 1802.3 nTPM)
- IGKJ3 (immunoglobulin kappa joining 3): (tissue enhanced, 840.1 nTPM)
- IGKJ4 (immunoglobulin kappa joining 4): (tissue enhanced, 2780.6 nTPM)
- IGKJ5: (group enriched, 1297.5 nTPM)
- IGKV1-12: (tissue enhanced, 736.1 nTPM)
- IGKV1-16: (tissue enhanced, 557.2 nTPM)
- IGKV1-17: (tissue enhanced, 423.1 nTPM)
- IGKV1-27: (tissue enhanced, 323.9 nTPM)
- IGKV1-33: (tissue enhanced, 1605.6 nTPM)
- IGKV1-37 (immunoglobulin kappa variable 1-37 (non-functional)): (tissue enhanced, 16.1 nTPM)
- IGKV1-39: (group enriched, 191.6 nTPM)
- IGKV1-5: (tissue enhanced, 1363.4 nTPM)
- IGKV1-6: (tissue enhanced, 564.7 nTPM)
- IGKV1-8: (group enriched, 51.3 nTPM)
- IGKV1-9: (tissue enhanced, 626.1 nTPM)
- IGKV1D-12: (tissue enhanced, 44.6 nTPM)
- IGKV1D-13: (tissue enhanced, 297.3 nTPM)
- IGKV1D-16: (tissue enhanced, 154.2 nTPM)
- IGKV1D-17: (tissue enhanced, 11.0 nTPM)
- IGKV1D-33 (immunoglobulin kappa variable 1D-33): (group enriched, 60.7 nTPM)
- IGKV1D-39: (tissue enhanced, 6055.0 nTPM)
- IGKV1D-42: (tissue enhanced, 23.6 nTPM)
- IGKV1D-43: (tissue enhanced, 4.5 nTPM)
- IGKV1D-8: (group enriched, 13.3 nTPM)
- IGKV1OR2-108: (tissue enhanced, 52.9 nTPM)
- IGKV2-24: (tissue enhanced, 461.5 nTPM)
- IGKV2-28: (tissue enhanced, 1670.1 nTPM)
- IGKV2-30: (tissue enhanced, 627.0 nTPM)
- IGKV2-40: (tissue enhanced, 30.9 nTPM)
- IGKV2D-24: (tissue enhanced, 30.0 nTPM)
- IGKV2D-26 (immunoglobulin kappa variable 2D-26): (tissue enhanced, 5.7 nTPM)
- IGKV2D-28: (tissue enhanced, 384.1 nTPM)
- IGKV2D-29: (tissue enhanced, 432.7 nTPM)
- IGKV2D-30: (tissue enhanced, 31.3 nTPM)
- IGKV2D-40: (tissue enriched, 108.6 nTPM)
- IGKV3-11: (tissue enhanced, 2623.2 nTPM)
- IGKV3-15: (tissue enhanced, 1863.5 nTPM)
- IGKV3-20 (immunoglobulin kappa variable 3-20): (tissue enhanced, 4893.1 nTPM)
- IGKV3-7: (tissue enhanced, 20.7 nTPM)
- IGKV3D-11 (immunoglobulin kappa variable 3D-11): (tissue enhanced, 54.6 nTPM)
- IGKV3D-15: (group enriched, 189.0 nTPM)
- IGKV3D-20: (tissue enhanced, 257.3 nTPM)
- IGKV3D-7: (tissue enhanced, 5.2 nTPM)
- IGKV3OR2-268: (tissue enhanced, 79.8 nTPM)
- IGKV4-1: (tissue enhanced, 2960.8 nTPM)
- IGKV5-2: (tissue enhanced, 77.5 nTPM)
- IGKV6-21: (tissue enhanced, 131.7 nTPM)
- IGKV6D-21 (immunoglobulin kappa variable 6D-21 (non-functional)): (group enriched, 142.6 nTPM)
- IGKV6D-41: (tissue enhanced, 2.0 nTPM)
- IGLC1: (tissue enhanced, 5228.6 nTPM)
- IGLC2 (immunoglobulin lambda constant 2): (tissue enhanced, 18672.4 nTPM)
- IGLC3: (tissue enhanced, 7642.8 nTPM)
- IGLC7: (tissue enhanced, 97.7 nTPM)
- IGLJ1: (group enriched, 50.0 nTPM)
- IGLJ2: (tissue enhanced, 177.7 nTPM)
- IGLJ3: (group enriched, 213.5 nTPM)
- IGLJ4: (group enriched, 4.2 nTPM)
- IGLJ5: (tissue enhanced, 3.5 nTPM)
- IGLJ6: (group enriched, 7.5 nTPM)
- IGLJ7: (tissue enhanced, 17.5 nTPM)
- IGLL5 (immunoglobulin lambda like polypeptide 5): (tissue enhanced, 632.7 nTPM)
- IGLV1-36: (tissue enhanced, 250.5 nTPM)
- IGLV1-40: (tissue enhanced, 1205.9 nTPM)
- IGLV1-44: (tissue enhanced, 1800.5 nTPM)
- IGLV1-47: (tissue enhanced, 1683.7 nTPM)
- IGLV1-50: (tissue enhanced, 13.7 nTPM)
- IGLV1-51 (immunoglobulin lambda variable 1-51): (tissue enhanced, 2823.5 nTPM)
- IGLV10-54 (immunoglobulin lambda variable 10-54): (group enriched, 306.7 nTPM)
- IGLV11-55: (tissue enhanced, 1.0 nTPM)
- IGLV2-11: (tissue enhanced, 2730.6 nTPM)
- IGLV2-14: (tissue enhanced, 5019.4 nTPM)
- IGLV2-18: (tissue enhanced, 209.0 nTPM)
- IGLV2-23: (tissue enhanced, 1494.9 nTPM)
- IGLV2-33: (tissue enhanced, 2.6 nTPM)
- IGLV2-8: (tissue enhanced, 946.6 nTPM)
- IGLV3-1: (tissue enhanced, 3105.1 nTPM)
- IGLV3-10: (tissue enhanced, 659.0 nTPM)
- IGLV3-12: (tissue enhanced, 28.1 nTPM)
- IGLV3-16: (group enriched, 75.0 nTPM)
- IGLV3-19: (tissue enhanced, 1845.7 nTPM)
- IGLV3-21: (tissue enhanced, 1697.1 nTPM)
- IGLV3-22 (immunoglobulin lambda variable 3-22): (tissue enhanced, 8.8 nTPM)
- IGLV3-25: (tissue enhanced, 2274.5 nTPM)
- IGLV3-27: (tissue enriched, 374.9 nTPM)
- IGLV3-9: (tissue enhanced, 292.8 nTPM)
- IGLV4-3: (group enriched, 14.7 nTPM)
- IGLV4-60: (tissue enhanced, 109.0 nTPM)
- IGLV4-69: (group enriched, 430.5 nTPM)
- IGLV5-37: (group enriched, 38.6 nTPM)
- IGLV5-45: (group enriched, 91.3 nTPM)
- IGLV5-48: (tissue enhanced, 4.9 nTPM)
- IGLV6-57 (immunoglobulin lambda variable 6-57): (tissue enhanced, 1687.4 nTPM)
- IGLV7-43: (tissue enhanced, 222.6 nTPM)
- IGLV7-46: (tissue enhanced, 428.6 nTPM)
- IGLV8-61: (tissue enhanced, 916.4 nTPM)
- IGLV9-49 (immunoglobulin lambda variable 9-49): (tissue enhanced, 110.6 nTPM)
- IGSF6: (tissue enriched, 28.5 nTPM)
- IKBKE: (tissue enhanced, 22.7 nTPM)
- IKZF1: (group enriched, 99.0 nTPM)
- IKZF2: (tissue enhanced, 38.3 nTPM)
- IKZF3: (group enriched, 38.4 nTPM)
- IL10: (tissue enhanced, 6.5 nTPM)
- IL10RA (interleukin 10 receptor subunit alpha): (tissue enhanced, 71.6 nTPM)
- IL12B (interleukin 12B): (tissue enhanced, 1.2 nTPM)
- IL12RB1 (interleukin 12 receptor subunit beta 1): (tissue enhanced, 22.7 nTPM)
- IL16: (tissue enhanced, 126.9 nTPM)
- IL17A: (tissue enhanced, 1.3 nTPM)
- IL17F: (tissue enhanced, 2.0 nTPM)
- IL17REL: (group enriched, 4.0 nTPM)
- IL18BP: (tissue enhanced, 44.3 nTPM)
- IL1R2: (tissue enhanced, 91.9 nTPM)
- IL21: (tissue enriched, 5.5 nTPM)
- IL21R: (group enriched, 22.9 nTPM)
- IL22RA2: (group enriched, 3.0 nTPM)
- IL24: (tissue enhanced, 5.5 nTPM)
- IL27RA (interleukin 27 receptor subunit alpha): (tissue enhanced, 15.5 nTPM)
- IL2RA: (tissue enhanced, 16.7 nTPM)
- IL2RB: (tissue enhanced, 46.4 nTPM)
- IL2RG: (tissue enhanced, 317.8 nTPM)
- IL31RA: (tissue enhanced, 1.9 nTPM)
- IL34: (tissue enhanced, 103.5 nTPM)
- IL36A: (group enriched, 108.2 nTPM)
- IL36B: (group enriched, 3.5 nTPM)
- IL36G: (group enriched, 36.9 nTPM)
- IL36RN: (tissue enhanced, 42.2 nTPM)
- IL4I1: (group enriched, 17.1 nTPM)
- IL7R: (tissue enhanced, 171.2 nTPM)
- IL9R: (tissue enhanced, 3.1 nTPM)
- INPP5D: (tissue enhanced, 95.6 nTPM)
- IPCEF1: (group enriched, 12.6 nTPM)
- IRAG2: (group enriched, 167.0 nTPM)
- IRF4: (tissue enhanced, 24.5 nTPM)
- IRF7: (tissue enhanced, 33.5 nTPM)
- IRF8: (tissue enhanced, 195.7 nTPM)
- ISG20: (tissue enhanced, 176.6 nTPM)
- ITGA2B: (tissue enhanced, 11.7 nTPM)
- ITGA4: (group enriched, 69.0 nTPM)
- ITGAD (integrin subunit alpha D): (tissue enriched, 19.4 nTPM)
- ITGAL: (tissue enhanced, 58.7 nTPM)
- ITGAX: (tissue enhanced, 66.2 nTPM)
- ITGB2: (tissue enhanced, 162.7 nTPM)
- ITGB7 (integrin subunit beta 7): (tissue enhanced, 29.1 nTPM)
- ITK (IL2 inducible T cell kinase): (tissue enriched, 53.6 nTPM)
- ITM2A: (tissue enhanced, 300.7 nTPM)
- JAK3: (tissue enhanced, 53.3 nTPM)
- JAML (junction adhesion molecule like): (tissue enhanced, 64.8 nTPM)
- KAZALD1: (tissue enhanced, 14.0 nTPM)
- KAZN: (tissue enhanced, 88.0 nTPM)
- KBTBD8: (tissue enhanced, 19.4 nTPM)
- KCNA3: (tissue enhanced, 2.5 nTPM)
- KCNB2: (tissue enhanced, 2.2 nTPM)
- KCNIP3: (tissue enhanced, 22.9 nTPM)
- KCNT1: (tissue enhanced, 14.7 nTPM)
- KIF11: (tissue enhanced, 35.3 nTPM)
- KIF14: (tissue enhanced, 10.2 nTPM)
- KIF15: (group enriched, 8.6 nTPM)
- KIF18A: (group enriched, 8.9 nTPM)
- KIF18B: (tissue enhanced, 13.4 nTPM)
- KIF19: (group enriched, 13.3 nTPM)
- KIF20A: (tissue enhanced, 22.9 nTPM)
- KIF20B: (tissue enhanced, 9.1 nTPM)
- KIF22: (tissue enhanced, 53.6 nTPM)
- KIF23: (tissue enhanced, 14.8 nTPM)
- KIF2C: (group enriched, 34.8 nTPM)
- KIF4A (kinesin family member 4A): (tissue enhanced, 11.7 nTPM)
- KIFC1: (tissue enhanced, 44.2 nTPM)
- KIR2DL1: (tissue enhanced, 1.9 nTPM)
- KIR2DL3: (tissue enhanced, 1.4 nTPM)
- KIR2DL4 (killer cell immunoglobulin like receptor, two Ig domains and long cytoplasmic tail 4): (tissue enriched, 4.3 nTPM)
- KIR3DL1: (tissue enhanced, 1.4 nTPM)
- KIR3DL2 (killer cell immunoglobulin like receptor, three Ig domains and long cytoplasmic tail 2): (tissue enhanced, 1.8 nTPM)
- KLHDC7B: (tissue enhanced, 4.8 nTPM)
- KLHL14: (tissue enhanced, 8.2 nTPM)
- KLHL6: (tissue enriched, 29.1 nTPM)
- KLRB1: (tissue enhanced, 34.1 nTPM)
- KLRC1: (tissue enhanced, 6.2 nTPM)
- KLRC2: (tissue enhanced, 5.1 nTPM)
- KLRC3: (group enriched, 3.9 nTPM)
- KLRC4: (tissue enhanced, 8.9 nTPM)
- KLRD1: (tissue enhanced, 16.2 nTPM)
- KLRF1: (tissue enhanced, 17.0 nTPM)
- KLRG1: (tissue enhanced, 9.8 nTPM)
- KLRK1: (tissue enhanced, 39.4 nTPM)
- KNL1: (group enriched, 6.9 nTPM)
- KRT24: (group enriched, 71.5 nTPM)
- KRT36: (tissue enhanced, 3.1 nTPM)
- KRT76: (group enriched, 2.4 nTPM)
- KRT84: (group enriched, 1.4 nTPM)
- KRT9: (tissue enriched, 11.3 nTPM)
- L1TD1: (group enriched, 4.4 nTPM)
- LAG3: (tissue enhanced, 22.2 nTPM)
- LAIR1: (tissue enhanced, 44.5 nTPM)
- LAIR2: (tissue enhanced, 1.5 nTPM)
- LAPTM5: (tissue enhanced, 628.3 nTPM)
- LAT (linker for activation of T cells): (tissue enhanced, 105.7 nTPM)
- LAT2: (tissue enhanced, 53.0 nTPM)
- LAX1: (tissue enriched, 19.8 nTPM)
- LCE3A (late cornified envelope 3A): (tissue enriched, 100.5 nTPM)
- LCE3B: (tissue enriched, 2.9 nTPM)
- LCE3C: (tissue enriched, 22.6 nTPM)
- LCE3D: (tissue enhanced, 79.4 nTPM)
- LCE3E: (tissue enhanced, 18.1 nTPM)
- LCK: (tissue enriched, 325.6 nTPM)
- LCP1: (tissue enhanced, 566.7 nTPM)
- LCP2: (group enriched, 107.3 nTPM)
- LDLRAD4: (tissue enhanced, 42.1 nTPM)
- LEF1: (tissue enriched, 325.2 nTPM)
- LHX8: (tissue enhanced, 1.4 nTPM)
- LIG1: (tissue enhanced, 20.3 nTPM)
- LILRA1 (leukocyte immunoglobulin like receptor A1): (tissue enriched, 13.2 nTPM)
- LILRA2: (tissue enhanced, 56.9 nTPM)
- LILRA4: (group enriched, 10.1 nTPM)
- LILRA5: (tissue enhanced, 73.4 nTPM)
- LILRA6 (leukocyte immunoglobulin like receptor A6): (group enriched, 16.2 nTPM)
- LILRB1: (tissue enriched, 48.0 nTPM)
- LILRB2: (group enriched, 48.8 nTPM)
- LILRB3: (tissue enhanced, 37.9 nTPM)
- LILRB4: (tissue enhanced, 17.7 nTPM)
- LILRB5 (leukocyte immunoglobulin like receptor B5): (tissue enhanced, 45.4 nTPM)
- LIMD2: (tissue enhanced, 207.8 nTPM)
- LINGO3: (tissue enhanced, 6.0 nTPM)
- LIPA: (tissue enhanced, 375.3 nTPM)
- LMAN1L: (group enriched, 24.2 nTPM)
- LMNB1: (tissue enhanced, 45.9 nTPM)
- LOC102723407: (tissue enhanced, 715.9 nTPM)
- LOC127903862: (group enriched, 3.1 nTPM)
- LPAR2: (tissue enhanced, 74.0 nTPM)
- LPCAT1: (tissue enhanced, 35.5 nTPM)
- LPXN: (tissue enhanced, 111.0 nTPM)
- LRRC15: (tissue enhanced, 4.6 nTPM)
- LRRC25: (group enriched, 58.6 nTPM)
- LRRC55: (tissue enhanced, 1.9 nTPM)
- LSP1: (tissue enhanced, 251.1 nTPM)
- LST1 (leukocyte specific transcript 1): (tissue enhanced, 180.8 nTPM)
- LTA: (group enriched, 5.4 nTPM)
- LTB: (group enriched, 220.1 nTPM)
- LY6G6F: (tissue enhanced, 1.2 nTPM)
- LY75 (lymphocyte antigen 75): (tissue enriched, 73.1 nTPM)
- LY75-CD302: (tissue enhanced, 2.2 nTPM)
- LY86: (tissue enhanced, 73.4 nTPM)
- LY9: (tissue enhanced, 29.2 nTPM)
- LY96: (tissue enhanced, 61.4 nTPM)
- LYL1: (tissue enhanced, 35.3 nTPM)
- LYN: (tissue enhanced, 80.3 nTPM)
- MAD2L1: (tissue enhanced, 5.3 nTPM)
- MADCAM1: (tissue enhanced, 13.1 nTPM)
- MALT1: (tissue enhanced, 19.0 nTPM)
- MAP4K1: (tissue enhanced, 55.1 nTPM)
- MARCHF1: (tissue enhanced, 29.3 nTPM)
- MARCO: (tissue enhanced, 83.1 nTPM)
- MC5R: (tissue enhanced, 1.0 nTPM)
- MCEMP1: (group enriched, 49.5 nTPM)
- MCM10: (tissue enhanced, 7.5 nTPM)
- MCM2: (tissue enhanced, 35.0 nTPM)
- MCM6: (tissue enhanced, 45.2 nTPM)
- MCOLN2: (tissue enhanced, 12.3 nTPM)
- MCTP2: (tissue enhanced, 19.6 nTPM)
- MCUB: (tissue enhanced, 30.1 nTPM)
- MEF2B: (tissue enriched, 36.7 nTPM)
- MEFV: (tissue enhanced, 8.5 nTPM)
- MEI1: (tissue enhanced, 20.7 nTPM)
- MELK: (tissue enhanced, 19.6 nTPM)
- MFNG: (tissue enhanced, 64.6 nTPM)
- MICB: (tissue enhanced, 9.4 nTPM)
- MILR1: (tissue enhanced, 23.9 nTPM)
- MIXL1: (tissue enhanced, 3.2 nTPM)
- MKI67: (group enriched, 49.0 nTPM)
- MMP12: (tissue enhanced, 38.1 nTPM)
- MMP25: (group enriched, 75.1 nTPM)
- MMP9: (group enriched, 102.5 nTPM)
- MND1: (tissue enhanced, 24.9 nTPM)
- MNDA: (group enriched, 101.5 nTPM)
- MPEG1: (tissue enhanced, 193.5 nTPM)
- MPHOSPH9 (M-phase phosphoprotein 9): (tissue enhanced, 30.5 nTPM)
- MPIG6B: (tissue enhanced, 4.5 nTPM)
- MS4A1: (tissue enriched, 631.0 nTPM)
- MS4A7: (tissue enhanced, 185.1 nTPM)
- MTA3: (tissue enhanced, 65.6 nTPM)
- MTFR2: (tissue enhanced, 6.0 nTPM)
- MTRFR (mitochondrial translation release factor in rescue): (tissue enhanced, 55.9 nTPM)
- MX2: (tissue enhanced, 28.4 nTPM)
- MYB (MYB proto-oncogene, transcription factor): (group enriched, 61.5 nTPM)
- MYBL1: (tissue enhanced, 18.8 nTPM)
- MYBL2: (group enriched, 51.8 nTPM)
- MYCT1: (tissue enhanced, 46.7 nTPM)
- MYH8: (group enriched, 10.0 nTPM)
- MYO1F: (group enriched, 93.0 nTPM)
- MYO1G: (tissue enhanced, 25.3 nTPM)
- MYO9B: (tissue enhanced, 145.0 nTPM)
- MZB1 (marginal zone B and B1 cell specific protein): (tissue enhanced, 214.9 nTPM)
- N4BP2: (tissue enhanced, 10.5 nTPM)
- NAIP: (tissue enhanced, 31.0 nTPM)
- NAMPT: (tissue enhanced, 339.4 nTPM)
- NCAPD2: (tissue enhanced, 71.5 nTPM)
- NCAPD3: (group enriched, 17.0 nTPM)
- NCAPG: (tissue enhanced, 14.7 nTPM)
- NCAPG2: (tissue enhanced, 26.0 nTPM)
- NCAPH: (group enriched, 34.8 nTPM)
- NCCRP1: (group enriched, 117.1 nTPM)
- NCF1: (tissue enhanced, 97.8 nTPM)
- NCF2: (tissue enhanced, 73.9 nTPM)
- NCF4: (tissue enhanced, 156.4 nTPM)
- NCKAP1L: (tissue enhanced, 43.0 nTPM)
- NCR1: (tissue enriched, 3.3 nTPM)
- NCR3: (tissue enhanced, 15.5 nTPM)
- NDC80: (tissue enhanced, 27.2 nTPM)
- NDST3: (tissue enhanced, 2.7 nTPM)
- NEIL3: (group enriched, 22.0 nTPM)
- NEK2: (group enriched, 17.9 nTPM)
- NETO2: (tissue enhanced, 21.4 nTPM)
- NFAM1 (NFAT activating protein with ITAM motif 1): (tissue enhanced, 18.8 nTPM)
- NFATC3: (tissue enhanced, 95.0 nTPM)
- NFE2: (group enriched, 45.9 nTPM)
- NFKBIE: (tissue enhanced, 33.5 nTPM)
- NIBAN3: (group enriched, 37.9 nTPM)
- NKG7: (group enriched, 161.0 nTPM)
- NKX2-3: (group enriched, 28.3 nTPM)
- NLGN4X: (tissue enhanced, 13.3 nTPM)
- NLRC3: (tissue enhanced, 12.7 nTPM)
- NLRC4: (tissue enhanced, 11.3 nTPM)
- NLRC5: (tissue enhanced, 31.8 nTPM)
- NLRP12: (tissue enhanced, 4.2 nTPM)
- NLRP4: (tissue enhanced, 4.7 nTPM)
- NOS2: (group enriched, 13.8 nTPM)
- NOS3: (tissue enhanced, 59.4 nTPM)
- NOX5: (tissue enriched, 8.1 nTPM)
- NOXO1: (tissue enhanced, 4.4 nTPM)
- NPFFR2: (tissue enhanced, 6.7 nTPM)
- NPY1R (neuropeptide Y receptor Y1): (tissue enhanced, 112.7 nTPM)
- NPY5R: (tissue enhanced, 8.3 nTPM)
- NR5A1 (nuclear receptor subfamily 5 group A member 1): (group enriched, 136.6 nTPM)
- NTN4: (tissue enhanced, 171.0 nTPM)
- NUF2: (group enriched, 24.2 nTPM)
- NUGGC: (group enriched, 21.4 nTPM)
- NUP210: (tissue enhanced, 30.8 nTPM)
- NUSAP1: (group enriched, 94.6 nTPM)
- OLAH: (tissue enhanced, 9.0 nTPM)
- OPRL1: (group enriched, 3.8 nTPM)
- OR10AC1: (tissue enhanced, 1.7 nTPM)
- OR52N4: (tissue enhanced, 2.7 nTPM)
- OR5AK2: (tissue enriched, 5.2 nTPM)
- OR5G3: (group enriched, 1.4 nTPM)
- ORC1: (tissue enhanced, 10.8 nTPM)
- ORC6: (tissue enhanced, 6.9 nTPM)
- OSCAR: (group enriched, 28.9 nTPM)
- OTOA: (group enriched, 1.9 nTPM)
- P2RX5 (purinergic receptor P2X 5): (tissue enhanced, 73.8 nTPM)
- P2RY10: (tissue enhanced, 25.7 nTPM)
- P2RY13: (tissue enhanced, 34.7 nTPM)
- P2RY6: (tissue enhanced, 32.1 nTPM)
- P2RY8: (group enriched, 37.4 nTPM)
- PADI4: (group enriched, 28.9 nTPM)
- PAFAH2: (tissue enhanced, 45.4 nTPM)
- PARP15: (group enriched, 59.7 nTPM)
- PARPBP: (tissue enhanced, 7.0 nTPM)
- PARVG: (tissue enhanced, 28.1 nTPM)
- PASK: (tissue enhanced, 21.3 nTPM)
- PATL2: (tissue enhanced, 15.9 nTPM)
- PAX5: (tissue enriched, 37.0 nTPM)
- PAXIP1: (tissue enhanced, 24.8 nTPM)
- PBK: (group enriched, 21.3 nTPM)
- PCDH17: (tissue enhanced, 23.6 nTPM)
- PCED1B (PC-esterase domain containing 1B): (tissue enhanced, 33.7 nTPM)
- PCLAF: (group enriched, 68.7 nTPM)
- PCSK6: (tissue enhanced, 76.5 nTPM)
- PDCD1: (tissue enhanced, 15.0 nTPM)
- PDCD1LG2: (tissue enhanced, 14.3 nTPM)
- PDE2A: (tissue enhanced, 187.7 nTPM)
- PDE7A: (tissue enhanced, 100.9 nTPM)
- PEAK3: (tissue enhanced, 3.9 nTPM)
- PF4: (group enriched, 9.8 nTPM)
- PF4V1: (tissue enhanced, 2.7 nTPM)
- PI15: (tissue enhanced, 51.3 nTPM)
- PI3: (tissue enhanced, 1967.8 nTPM)
- PIF1: (tissue enhanced, 4.6 nTPM)
- PIK3AP1 (phosphoinositide-3-kinase adaptor protein 1): (tissue enhanced, 58.6 nTPM)
